# regulation of synaptic vesicle fusion to presynaptic active zone membrane

Organism: Drosophila melanogaster
Source: Gene Ontology annotations
Aspect: biological process
Evidence codes: IBA biological aspect of ancestor; IDA direct assay; IMP mutant phenotype; ISS sequence or structural similarity

Any process that modulates the frequency, rate or extent of synaptic vesicle fusion to the presynaptic membrane.

Genes annotated directly (3):
- brp (bruchpilot): involved in, IMP PMID:20980589; IDA PMID:25130366; IMP PMID:25130366
- cpx (complexin): involved in, IBA
- Rab3 (Rab3): involved in, ISS

Further genes annotated to more specific terms (6):
- Syt4 (Synaptotagmin 4)
- Syt1 (Synaptotagmin 1)
- GABA-B-R2 (metabotropic GABA-B receptor subtype 2)
- Syt7 (Synaptotagmin 7)
- Sytalpha (Synaptotagmin alpha)
- Rph (Rabphilin)

Identifier: GO:0031630
Synonyms: regulation of synaptic vesicle fusion to pre-synaptic membrane; regulation of synaptic vesicle fusion to presynaptic membrane
Parent terms: is a regulation of vesicle fusion; is a regulation of synaptic vesicle membrane organization
Regulates: regulates synaptic vesicle fusion to presynaptic active zone membrane
Child terms with annotated genes: negative regulation of synaptic vesicle fusion to presynaptic active zone membrane (1); positive regulation of synaptic vesicle fusion to presynaptic active zone membrane (5); regulation of calcium-dependent activation of synaptic vesicle fusion (1)
